# NFRKB (nuclear factor related to kappaB binding protein)

Organism: Homo sapiens
Source: ChIP-Atlas target genes
Method: ChIP-seq peaks within 1 kb of the transcription start site, averaged over public experiments; at most 1,000 genes are listed

Genes ranked by mean peak score (1000):
HEXIM2, ZC3H6, KDM5C, AP1G1, DYNC2I2, GABPB2, SRCAP, LOC730183, SRSF3, ATF4, UBE3B, ZNF143, TSC1, GFI1B, NDUFS3, KBTBD4, DDX39B, C1orf174, HNRNPUL1, PPP4R3B, SERBP1, VPS52, RPS18, HNRNPC, NFYC,
BRF2, TNPO3, USF1, OGT, MRPS18B, ZNF207, TMEM101, NACA, INO80B, BRWD1, KMT5B, DRC8, EIF3E, INTS7, DTL, MCM5, HSPA8, PNISR, KHDC4, KNTC1, MRPL44, COPZ1, VPS35L, CACYBP, SRSF1,
TARDBP, TMEM217, TBC1D22B, FNBP4, TNRC6B, TM9SF4, ZWILCH, RPL4, DDX17, NUCKS1, VPS33A, SUPT7L, SLC4A1AP, SARNP, ORMDL2, MRPL48, KMT2D, RBM5, N4BP1, ZC3HC1, SART3, ISCU, RPS15A, ZNF335, TSLIG1,
RBBP4, RHBDD3, EWSR1, NDUFB1, CPSF2, GART, MPDU1, LOC100996842, PUM1, EPC1, PPP2R1A, MMADHC, PRRC2A, RPL41, KPTN, RPL11, RBM48, PEX1, MED25, MRPL1, TBC1D17, AKT1S1, TBCC, BICRAL, CRADD,
BRIX1, NDUFB5, MRPL47, SLC39A9, ERH, UBAP2L, LTAP1, POLR2M, PNRC2, METTL3, PES1, SUGT1, SCYL3, ZNF561, YWHAE, CWC22, ATAD2, ZNF574, PCBP1, RPS26, PPWD1, CENPK, ANAPC5, RPL13A, CSDE1,
RBM25, CLTC, S100A13, CHTOP, OXA1L, RPL23A, TMEM242, ATP13A1, PSMB5, MDC1, DNAJB4, IST1, SEC24C, GTF3C6, COQ5, HBP1, EP300, GABPA, ATP5PF, UFC1, CALM2, TRA2A, USP54, CTNNB1, TMEM138,
CYB561A3, RPL24, RBL1, ZC3H11A, SNX5, MGME1, ZNF518A, SSBP1, TTC16, PTRH1, NSRP1, TOR1B, SNRNP35, HACD2, EIF2B5, CDK5RAP2, SF3B3, COG4, RBM8A, MTREX, DHX29, COQ9, CIAPIN1, ACTR3, EIF4B,
UBC, RAB30, USE1, TCERG1, PSMC3, HSPE1-MOB4, HSPE1, HSPD1, CCDC167, CNOT3, NDUFS7, PRR14, LRP6, NPM1, WDR74, EIF4G2, CCDC59, SMG5, RBM12, EIF2D, CPNE1, RPS14, ZNF785, RPS11, SP1,
SEPTIN7, PGBD4, EMC7, XRRA1, SPCS2, NUP214, ELOB, MARCHF7, NUP205, EIF4A2, UFD1, CDC45, TPGS1, PAXBP1, ARID4A, HEXIM1, PRTN3, GOSR1, SFSWAP, UBE2L3, ZC3H4, SPRYD4, UBAP1, PPP4R3A, CLN3,
ZNF106, NR1H3, DRC9, ACP2, RMI1, HNRNPK, NUP35, DDX6, RPL35A, SETD1B, NDUFS4, PIP4K2B, ANP32E, UBE2D3, ZRANB2, DDX23, BCLAF1, MED18, SEPTIN2, HDLBP, PRCC, BAZ2B, MORN4, CNOT1, MRPS14,
BLOC1S5, MAT2A, TRUB2, TOMM6, COQ4, TOMM40L, LARS2, ERCC6L2, CCNL2, SOX6, C11orf58, TYW3, CRYZ, EIF3F, KATNB1, FUBP1, ZNF2, MDM4, SLC39A7, RXRB, ATF7IP, ACYP2, TSLIG2, SKA2, PRR11,
VPS13B, PAGR1, ING3, GHITM, KMT2E, RIF1, CLIC2, FBXL19, CCDC174, TCF3, TOR1AIP1, MRPL45, DDX3X, CSTF3, RPS3, DCAF8, MRPL40, HIRA, WARS2, RAF1, WTAP, SOD2, UQCRC2, FEM1A, VCPIP1,
C8orf44-SGK3, GTF2I, MORF4L1, NFX1, INO80, BAGE4, BAGE3, BAGE, FAM20B, RRM1, LUC7L3, AFG1L, H3C6, SEC23B, PIGV, TRIP4, CCNT2, MRPS18C, HELQ, PTPA, MTF2, CRAT, COX20, C2CD5, SMARCD2,
PWP1, TMEM187, HCFC1, ZNF688, CSTF1, AURKA, BAX, MORF4L2, ZNF300, PWWP2A, EXOSC8, MPC2, DCAF6, PMF1-BGLAP, PMF1, PLA2G6, TM2D1, MEMO1, C19orf48P, UBIAD1, CASC3, PRPF38B, TM4SF19, DUSP12, HNRNPA1,
CBX5, ATP2C1, ZZEF1, CYB5D2, KDM3A, NIP7, COG8, TRA2B, ZNF274, EMSY, HNRNPA2B1, GBA1, PPP1R15B, HARBI1, ATG13, NDC80, METTL4, NR3C1, TEPSIN, NDUFAF8, TTC31, CCDC142, PPIL4, PEX3, ADAT2,
PSMC5, FTSJ3, INO80D, HNRNPD, CDCA7, IPO11, YTHDF3, ZSCAN26, SZRD1, LOC389831, GPBP1, RPA2, NDUFA5, LUC7L2, FMC1-LUC7L2, FMC1, NOP53, KAT7, KAT5, PABPN1, MED1, IPO9, HNRNPH2, RPRD2, CGGBP1,
C3orf38, GTF3C5, PLK4, MTBP, MRPL13, SETDB2, EXOSC5, CAB39L, BCKDHA, WDR33, ZCCHC3, MAGOHB, TMBIM4, INO80C, H2BC12, H2AC12, TOPORS, TZMP1, ZCCHC17, SNRNP40, CSTF2T, RBM15, SMG8, ZSCAN9, ZNF524,
FIZ1, RBM10, RAB5A, PTCD2, NDUFB11, MRPS27, EFHB, GTPBP8, TIA1, SPAG7, RBBP5, MRPL3, EIF4E, RPL5, DCP1A, CWC25, YIPF6, PPIL1, PCIF1, TRMO, CTNND1, PTBP1, BCL2L13, NOP16, HIGD2A,
SRP9, SCFD1, ZFC3H1, THAP2, KLHL12, TOR1A, RPL9, LIAS, FANCD2, CHCHD5, SRSF7, TNKS, YJU2, PMPCB, ATP5MC2, GTF2H3, EIF2B1, H3C4, H2BC7, H2AC7, OCIAD1, TAF8, HIRIP3, MATR3, PSMD5,
SLX4IP, SRRT, LSM5, CARD8, ST7L, CAPZA1, ZBED5, UBE2I, TUT1, PUS10, PEX13, SFPQ, C19orf53, STOM, SDHAF2, INTS10, CPSF7, PHPT1, SRRM2, HSP90AB1, RPTOR, TMEM94, COPS5, DARS2, CENPL,
POLDIP3, E2F3, SRP68, PRPSAP1, NCSTN, EXD2, COPA, MRPL27, EME1, EEF1E1, SUGP1, MAU2, PFDN4, U2SURP, TYW2, IKZF5, ACADSB, FASTKD2, MKRN3, INKA2, DDX20, DDX1, ATP5MF-PTCD1, ATP5MF, RPL22L1,
NUDCD3, KIF15, KIAA1143, GALK2, METTL1, EEF1AKMT3, PRORP, PPP2R3C, KIF20A, BRD8, GNL3L, RAB1A, ZBTB40, METTL16, KLHL20, MAP3K7, ZNF408, ARHGAP1, CCNI, USP1, EXOSC9, PRPF38A, ORC1, ADK, RPLP0,
MICU2, ZNF830, CCT6B, ASH1L, NFE2L1, SRSF10, TVP23B, VBP1, YBX1, THAP6, MRPL52, DDX5, ANKRD13C, GPATCH3, ATP5IF1, RPL32, GABPB1, HBS1L, NKIRAS2, DNAJC7, TATDN3, NSL1, RPS8, DNAJB12, RIMOC1,
KAT6B, EIF3B, RPS27, ZMYND8, RPL14, ILF2, ELAPOR2, DGCR8, SLMAP, HDAC4, PAK1IP1, C6orf52, SF3B4, MKLN1, MAZ, CCDC90B, RPL7A, MED22, CDC73, PRR13, GTPBP3, MYSM1, ANAPC7, ADNP, SASS6,
RPL37, PPP5D1P, CALM3, IDH3B, ANAPC10, ABCE1, ZCCHC4, RPL15, NKIRAS1, ARFGAP2, PPP1R8, CLK4, ENSA, SRSF6, SEC22B, KANSL2, CHD9, RMDN3, NHLRC2, DCLRE1A, PTMA, SMDT1, NDUFS2, THUMPD3, PRMT5,
AP2B1, MAN2C1, WDR77, ATP5PB, PIK3R3, KRR1, PAFAH2, CNOT4, ZNF497, MBLAC1, HIKESHI, AIFM1, CETN3, HNRNPA3, PRDM10, RTN4IP1, QRSL1, UBE2M, DNTTIP2, ABT1, NR1H2, WDPCP, PDHX, MDH1, APIP,
SIRT4, BMS1, GOLPH3, PTCD3, POLR1A, DDX49, COPE, COPS4, RRN3, GSPT1, LRRC8A, KYAT1, CBX3, SLTM, ZNF614, BNIP1, POLR2J3, TAB1, TMEM168, NCDN, KIAA0319L, TMEM258, FEN1, TRIP11, NBR1,
PBLD, HNRNPH3, YTHDC1, H2AC19, H2AC18, MPHOSPH10, MCEE, TFPT, PRPF31, PHB2, SPHK2, RPL18, MANF, SNRPE, RBSN, ECH1, EXOC4, HNRNPL, SECISBP2L, DMTF1, UQCRH, STK40, LRRC41, BCAS2, TMEM222,
PPIL2, LATS1, SCAF8, SNRPA, ACTMAP, PHF12, MRPS7, GGA3, PKN2, NMT1, DCAKD, SREK1IP1, CWC27, MRPS35, SUPV3L1, PHF5A, ACO2, KIF22, SPTLC1, SNRPF, RPS7, NECAP1, ZNF444, TMEM69, TPD52L2,
YIPF3, USP28, POLR1C, TIMM17A, UBQLN1, TBC1D15, TCP11L1, H2BC11, H2AC11, EIF3L, COIL, ANKRD54, HMGB1, PREB, RANBP6, PHIP, TMX2, MED19, RLF, METTL2B, SDCBP2, PPP1CC, ITGB3BP, EFCAB7, ANKRD17,
TIMM44, UBR4, NASP, BTF3, ZSCAN12, RACK1, MRPL37, CYB5R5, WWOX, TMEM87A, GANC, ZNF189, MRPL50, CDKAL1, FBXO8, CEP44, ZNF292, UBE2S, OTUB1, NAPEPLD, HSPA9, SEC62, TRMT11, LIN9, PSMD4,
TOE1, NDUFB3, MUTYH, HYCC2, EPC2, CCAR1, NUP155, FBXO38, NUDT5, CDC123, COX8A, PISD, KANSL3, DDAH2, PPP6R1, ATP5PO, H2AC4, ILF3, BDP1, TXNDC15, PRAME, LAMTOR5, MYO9B, HAUS8, ELP5,
CTDNEP1, PEF1, MFN2, TAF1D, CEP350, BKGD, CCNL1, TBP, PSMB1, GTF3C2, SMG7, TP53BP1, TTC39A, DUS3L, TMEM183A, SLC35B1, CPPED1, RPL29, ZNF655, ZBTB17, WBP11, C12orf60, SH2B1, TFCP2, ZNF253,
WDR4, MYL6, CHD2, ZNF649, LMTK2, WDR75, TTC21B, FAF2, SHLD1, MMACHC, CCDC163, ADGRL1, GTF2H4, PPIG, PHF19, ATP5F1B, SUFU, SELENOT, ATP5F1A, MRPL21, IGHMBP2, SLC25A53, PRMT1, FASTKD4, UQCC2,
PPIP5K2, GIN1, DAXX, NUFIP2, HK1, CSNK1A1, OR8G2P, RBM3, RAB7A, ZNF260, ATRX, ASH2L, SAR1B, DOHH, KNL1, TRMT2A, RANBP1, SPG11, RPL39, PANK2, CHM, SPRED2, NSUN4, MRPS30, CHD8,
TRIAP1, PCNP, RBM23, H2BC4, H2AC6, RRP15, LMAN2, BPGM, WDR48, SCN11A, MRPL42, OIP5, NUSAP1, CLK1, IPO8, ING4, NFATC2IP, TRUB1, RBPJ, RAVER1, RNPS1, RABL3, GTF2E1, WDR83OS, WDR83,
ICE2, LSG1, LRPPRC, RNF121, LOC100133315, HNRNPDL, ENOPH1, XAB2, RPS3A, ZNF484, PRKCSH, ODAD3, USP47, KDM2B, HSPA4, SRSF5, PFDN5, PANK3, H4C3, C5orf34, SENP1, PFKM, NOP58, MRTO4, EMC1,
MRPS10, AMD1, TATDN1, NDUFB9, ZNF644, RITA1, DDX54, RPL22, GPATCH4, MRPL53, PSMD11, NME1-NME2, NME1, POLR1H, GLYCTK, ATP6V1G1, STAG2, RPL13, E2F6, TET2, PTRHD1, CENPO, HPS5, GTF2H1, EIF2AK3,
XPC, LSM3, ATP5MC3, NELFA, LEO1, SLIRP, ALKBH1, POLE3, NUP188, DOLK, DCTN4, C9orf43, EIF1AD, BANF1, ATXN7L1, BRD2, EID1, LTN1, DNAJC30, CSNK2A1, BUD23, ZNF317, TMPO, SDF4, KEAP1,
GTPBP10, B3GALT6, PEX12, LRRC37A3, H2BC26, H2AC25, DUS2, DDX28, AKAP9, AARS2, FBXL18, ARID1A, RBM28, SMC3, TAF11, DMAC2, BORCS7, UMPS, TSSK6, TSEN15, NDUFA13, WASHC2C, SUMF1, SLC35A4, PEX2
